# Increased circulating brain natriuretic peptide concentration

Organism: Homo sapiens
Source: Human Phenotype Ontology gene annotations

An increased concentration of brain natriuretic peptide in the blood circulation.

Genes with this phenotype in their diseases (3):
- BAG5 (BAG cochaperone 5): cardiomyopathy, dilated, 2F (OMIM:619747)
- TNNT2 (troponin T2, cardiac type): dilated cardiomyopathy 1D (OMIM:601494, 2/2)
- CORIN (corin, serine peptidase): atrial hypertrophic cardiomyopathy 30 (OMIM:620734, 1/1)

Identifier: HP:0033534
Synonyms: Elevated circulating BNP concentration; Increased B-type natriuretic peptide; Increased ventricular natriuretic peptide
Parent terms: is a Abnormal circulating B-type natriuretic peptide concentration
